GO term: biotin carboxylase activity
Species: Candidozyma auris
Database: Gene Ontology annotations
Description: Catalysis of the reaction: ATP + biotin-carboxyl-carrier protein + CO2 = ADP + phosphate + carboxybiotin-carboxyl-carrier protein.
Identifier: GO:0004075
Parent terms: is a ligase activity, forming carbon-nitrogen bonds
Aspect: molecular function
Evidence codes: IEA electronic annotation

Genes annotated directly (1):
- CJI97_005284: enables, IEA
